# ZNF318 (zinc finger protein 318)

Organism: Homo sapiens
Source: ChEA3 tissue library, brain
Content: genes co-expressed with the factor in samples of this tissue

Co-expressed genes (300):
SZT2, ADAM32, KIAA1328, CCDC144A, RPAP2, FSIP2, MIPOL1, FAM241A, FRK, CCDC144BP, TTN, RP11-536C10.3, SULT1B1, MAGI2, BLOC1S6, FAM228B, GOLGA8A, ARHGAP21, ATP9B, PCLO, NOPCHAP1, B4GALNT2, SMG1, NEDD4, ASTN2,
ATXN3, XAF1, SFT2D2, PCNT, HYDIN2, BDP1, DNAJC10, CFLAR, CSMD1, UNC80, UBE3A, ZNF471, CCDC88A, KYNU, CACNA1C, TBC1D8B, AP000769.1, GOLGA8B, ZSCAN30, KPNA5, ANKRD36, ACOT11, ADAMTSL3, TMEM45A, KRTAP5-1,
ERC2, DMD, CH17-472G23.4, AL596220.1, TMEM212, ANKRD30BL, MTUS2, SOD2, C4orf50, MYLK3, FAM153B, RP11-216M21.1, ERVW-1, GOLGB1, USP17L2, NBEA, ANKRD36BP2, FAM153A, FBXO15, SYNE1, DLGAP2, MAB21L3, SHISA9, ZNF638, AL023806.1,
CCDC144CP, PEAK1, NAV2, AC026369.1, TNIK, CHD5, CPLANE1, R3HDM1, KALRN, SLC22A24, JAKMIP3, UBR4, ANKRD36B, NTRK3, USP17L11, PDE4DIP, CACNA1B, TNRC18P1, NPIPB5, GPS2P2, ODF2L, HERC1, TIGD1, SNX18P4, CIT,
YLPM1, RP1-130L23.1, HTN1, GXYLT1P3, CCDC125, RP5-926E3.1, CFAP69, IMPDH1P11, ADGRB3, ANKRD36C, MDN1, TANC2, USP17L24, USP17L25, USP17L26, NFAT5, REL, UBR5, PCM1, CSPG4P12, SLC22A8, FCRL5, SBF1P1, MFAP1P1, GADL1,
ZDHHC11B, MACF1, EPB41L2, INTU, CHD9, PCNX1, WDPCP, GRM7, CCDC57, APOL4, AHI1, SMG1P1, RP13-36G14.3, ABCA6, DMAC1P1, LRRC7, TRANK1, RP11-10G15.4, LRRK1, CYB5R4, DNAH1, PLEKHA5, KCNE4, PUS7L, TFPI,
FMN1, SRD5A1, TRAPPC3L, DST, LYST, MUC6, RYR2, AP000438.4, GRIA2, CSMD3, PPFIA2, ALMS1, ABCA9, MYORG, CTD-2146O16.1, SNX18P8, VPS13C, TBC1D8, PNISR, ZNF519, RP11-556G22.1, FLRT2, SPTLC3, CLIP1, DOP1A,
KMT2A, WASH5P, LST1, DNM1P51, NAV3, COL24A1, ANKRD20A3P, SMLR1, SMG1P3, ZBBX, CTB-127M13.1, HECTD4, CCDC186, GRIK2, CYP3A5, SNX18P3, NRG3, KLRD1, CCPG1, TAOK1, TET2, DPY19L2P1, KCNB1, DDX17, MORC4,
UNC79, HLA-DQA1, AC098826.5, ATP10B, NSD3, RGPD6, MPDZ, CLN5, TCAF2, CFAP54, JMJD1C, WDFY3, AC006427.2, MYCBP2, MCF2L2, BIRC6, HECTD1, AKR1B15, IQCJ, FAM90A20, ZFC3H1, PKD1P6, TRPS1, SIPA1L1, UGGT2,
LRP1B, ANK3, RAPGEF6, GOLGA6L5P, EIF4G3, CAPS2, USP33, CHD6, MLIP, RP11-797H7.1, ARMCX4, VPS13B, C4BPB, HLA-V, SCN3A, CEP170, CYSLTR1, LMO7, REXO1L1P, TMEM132B, CEP350, RAPGEF2, NF1, ANKRD26P3, PRSS51,
CACNA1E, USP17L7, ZNF37A, HACE1, NEK10, NETO1, KMT2C, TRIO, CSMD2, PKNOX2, C2CD5, TSPYL2, CEP290, RALGAPA1, UBR3, TMEM182, ZNF37BP, RYR3, ROBO2, RABEP1, CCDC136, MBD5, RP11-1212A22.1, PCDHA4, SMARCA2,
RGPD8, AC011330.5, SHPRH, FTO, SMCHD1, FAM153CP, TRIM9, CCSER1, DYNC1H1, CCDC90B, SCGB3A2, MDGA2, SORBS1, SLC4A10, LRFN5, RP11-749H20.3, ANKRD12, ERC1, RIMBP2, ARHGEF12, RNF213, PTPRD, USP34, RP11-47I22.4, MNMIP1
